Disease: clear cell adenocarcinoma
Species: Rattus norvegicus
Database: Rat Genome Database disease ontology annotations
Description: An adenocarcinoma that derives from epithelial cells which have clear cytoplasm.
Identifier: DOID:4468
Synonyms: clear cell adenocarcinomas; malignant mesonephroma; mesonephric adenocarcinoma; mesonephroid clear cell carcinoma; water-clear cell adenocarcinoma; water-clear cell carcinoma
Parent terms: is a adenocarcinoma; is a Mesonephroma
Evidence codes: ISO sequence orthology

Genes annotated directly (4):
- Bcl2 (BCL2, apoptosis regulator): ISO from CTD PMID:9754764
- Cbx7 (chromobox 7): disease progression, ISO PMID:24375438
- Daxx (death-domain associated protein): ISO PMID:23539629
- Tp53 (tumor protein p53): ISO from CTD PMID:9754764
